Organism: Homo sapiens
Source: Harmonizome dataset DisGeNET Gene-Disease Associations
Set type: disease
Association: gene-disease associations curated from genetic association studies
Measurement: genetic association by data aggregation from genome-wide association and other genetic association studies

Genes (171):
TACSTD2, FOSL1, FOXE1, CLDN1, NR4A1, NCAM1, AMACR, EZR, CD274, POSTN, PDCD4, MRO, BSG, PPARG, PCSK2, PLK1, SELENOP, GAPDH, HSPG2, TSHR, BCL2L1, F9, RASSF2, PTCH1, SPAG9,
CLDN7, GRP, FOLH1, RET, FXYD5, TERT, MMP14, ACTB, HRAS, MT1G, F11R, PIN1, SDC2, FN1, BRAF, PTMA, DPP4, FGFR2, MMP2, FGFR3, TSTD1, MMP1, HIPK2, PRL, RXRA,
CCL15, GORASP1, TAF1, ALOX5, ATP2B3, TCN2, NTHL1, NTRK1, RASSF10, ATF7IP, PDGFRA, NDRG1, E2F1, NTRK3, KDR, TAS2R38, MT1M, MTRR, ECM1, CDKN1A, SUZ12, LGALS1, CSNK1G2, S100A4, ATP2A3,
ASH1L, CD44, AQP4, ABCG2, FLT3, CACNA1D, KMT2A, KATNB1, CYP1B1, TP53, CBX1, PRDX1, H2AX, WNK1, QPRT, SLC2A1, CD68, VHL, LGALS3, ATP1A1, UCHL1, SLC19A1, KCNJ5, NME1, SELL,
IGF1, NRAS, PTEN, GSTO1, TIMP1, TFF3, ERBB2, ACE2, SEC14L2, IDH1, GDF15, RUNX2, FAP, RELA, TPT1, WT1, SYTL2, PHB1, CDKN2B, BCAM, PAX8, HPSE, TP53BP1, MMP9, SRF,
GJB1, PRDX6, ACE, MMP7, AIP, GPC3, TSPO, RXRB, HMGA2, CCND2, NF1, SSTR2, GFM1, CAD, MT1A, MUC1, NAMPT, PCNA, CHEK2, TXNRD1, STOML2, CTNNB1, DIO1, GOT2, CDKN2A,
BCL2, CD74, KRT19, MYB, MUC2, PTGS2, EZH1, KRAS, CCDC6, SYT1, RAB23, HGF, SPOP, EIF1AX, GJA1, APC, DPEP1, TPO, CPAP, MT-CO2, TRPM7

Gene list: Follicular Adenoma
Link: https://www.disgenet.org/browser/0/1/0/C0205647
